negative regulation of toll-like receptor 4 signaling pathway
Macaca mulatta, Gene Ontology annotations

Any process that stops, prevents, or reduces the frequency, rate, or extent of toll-like receptor 4 signaling pathway.

Identifier: GO:0034144
Synonyms: negative regulation of TLR4 signaling pathway; negative regulation of toll-like receptor 4 signalling pathway
Parent terms: is a negative regulation of immune system process; is a negative regulation of signal transduction; is a regulation of toll-like receptor 4 signaling pathway
Regulates: negatively regulates toll-like receptor 4 signaling pathway
Aspect: biological process
Evidence codes: IBA biological aspect of ancestor; IEA electronic annotation

Genes annotated directly (1):
- BPIFB1 (BPI fold containing family B member 1): involved in, IBA; IEA

Genes annotated directly: involved in, IEA (8):
- TRIM32 (tripartite motif containing 32)
- DAB2IP (DAB2 interacting protein)
- TAX1BP1 (Tax1 binding protein 1)
- NR1D1 (nuclear receptor subfamily 1 group D member 1)
- RAB7B (RAB7B, member RAS oncogene family)
- SQSTM1 (sequestosome 1)
- TREM2 (triggering receptor expressed on myeloid cells 2)
- MFHAS1 (multifunctional ROCO family signaling regulator 1)
